friend erythroleukemia cell line
Homo sapiens, Harmonizome dataset TISSUES Text-mining Tissue Protein Expression Evidence Scores

Set type: tissue
Association: protein-tissue associations from automated text-mining of biomedical literature
Measurement: association by text-mining

Genes (23):
NPTN, EPM2A, EPOR, SPR, TACSTD2, KRAS, FSD1, BANF1, KIT, ABCB4, PAH, GATA2, RUNX1, GNA15, GNA11, MMD, GATA3, KITLG, IL3, JAK2, HRAS, SRC, ACHE
